Organism: Homo sapiens
Source: ChEA3 tissue library, heart
Content: genes co-expressed with the factor in samples of this tissue

Co-expressed genes (300):
RPL17P19, ZNF99, SLC26A7, DCHS2, SACK1A, MTRNR2L11, PRLR, PEG3, TRPC6, FAT1, DACH1, ADGRL3, ZNF354B, SEMA3D, FOLH1, TBL1XR1, ZNF572, N4BP2, OPCML, SP4, DNAH7, ZNF726, VAV3, CDH7, ZNF594,
CSRNP3, SMAD5, IPCEF1, AC026348.1, DNAH6, FAT4, CNTLN, ZBTB41, AKAP5, BARD1, PYGO1, ESCO2, SYCP2, ZNF98, KLF12, LRFN5, LCORL, PDIK1L, SLF1, TOP2B, LRRIQ1, FAM111B, C3orf70, CUBN, GAS2L3,
ATRNL1, ZNF644, AC159540.14, PPP1R9A, ZNF354C, TRPM3, ZNF736, FIGNL1, ERBB4, BMP3, SENP7, RPL35AP31, PCDH15, HFM1, RPL21P109, GPSM2, NEXMIF, MIB1, TMEM72, CENPC, CEP192, ZNF678, TLR10, MLH3, ROBO2,
RTKN2, SWT1, ASPM, IKZF2, KCNJ15, SOSTDC1, CCDC88A, KCNJ16, ZNF559, SPEF2, RP11-1264N5.1, LRP6, GPRIN3, TMPO, ELF5, PKN2, SLC17A1, HOXD10, IFT88, ARMC3, PKHD1, PIK3C2G, CEP70, DACH2, PDS5B,
KIAA1586, FUT9, MATR3, EFCAB13, ZNF501, NRIP1, LRRC19, ZBTB10, ANKRD36, STAG1, CNTRL, CCDC198, ZFP14, SLC12A1, SPICE1, ZNF254, SLC5A8, BLTP1, CRYBG3, KIAA0825, PANK3, CNKSR3, ARHGAP5, TBC1D32, CHRNA7,
MECOM, ZFP37, SLC13A1, UBR1, ZNF367, DEPDC1, NKAIN3, PAX2, ZNF300, NRK, TSBP1, IFIT1B, MIS18BP1, RFX3, TOP2A, PBK, ETNK1, PCDH9, RP11-144O23.8, PCM1, GTF2F2P1, USP1, CDKAL1, TASOR, SYTL2,
ZBTB44, CDKL2, ZNF527, ZNF704, ITGB8, ST8SIA4, LIN7A, PTPRO, TFCP2L1, RGS17, NBAS, RSBN1, EEIG2, SCAF11, AP000866.1, ZNF518B, FANCL, TMEM106B, CTNNB1, RANBP17, ARL5B, ZFYVE16, ZNF443, KLHL13, CEP162,
KIF14, KCNJ1, CLDN8, CENPK, ZNF562, PIBF1, WDR76, NLGN1, RP11-213G2.3, ZNF107, DNAH12, BIRC6, CMTR2, NUCKS1, FAT2, ERCC6L2, MBD5, ANKRD36C, FAM185BP, ADGRG2, HOXB9, LRRCC1, ZNF84, SYNE2, ATAD2B,
FMN1, MNS1, CLHC1, SETX, ATM, APC, CCNE2, ZNF709, ZNF180, ATF7IP, VPS54, ZNF780A, PALS1, TIA1, ZNF510, FAM135A, UGT8, PUS7L, BDP1, NOTCH2, KIAA1210, CEP350, SAMTOR, AASDH, ZNF12,
PTAR1, CCDC7, RGS22, SNX13, MKLN1, SLC9C1, SUZ12, ZNF782, DPY19L1P1, GRM7, ZNF250, HYDIN2, DYNC2H1, RLF, ZNF451, ZNF654, HOXD4, ZNF17, FBXL21P, AL356053.1, SLC34A1, AC073052.1, MYO9A, GUCY1A2, PABPC4L,
NEDD1, HOXD9, CCDC15, FREM1, GPATCH2, ZNF14, TUT4, KITLG, ZNF772, EFCAB7, PHIP, CENPE, SRBD1, PTBP2, ZNF432, FOXN2, AC000367.1, ZMYM1, ZNF184, FOLH1B, GPRASP3, MAP3K2, RAD51B, FGF12, DCC,
NUDT21, SIKE1, SEPTIN14, CENPF, MBNL3, INPP4B, ZBP1, RP11-255H23.2, CNOT6L, KBTBD7, ZNF849P, LTN1, FEM1B, ZNF836, GEN1, CCDC14, OXR1, CHRM3, ZNF624, KIF20B, ZNF418, SIM1, CHD9, SMAD2, RP11-474L11.5

Transcription factor: ZNF492 (zinc finger protein 492)
